# decreased follicle stimulating hormone level

Organism: Mus musculus (genes given as human orthologs)
Source: Harmonizome dataset MPO Gene-Phenotype Associations
Set type: phenotype
Association: gene-phenotype associations from phenotyping studies of knockout mice
Measurement: association by various assays depending on phenotype

less than expected concentration of the hormone that, in females, stimulates the graafian follicles of the ovary and assists in follicular maturation and the secretion of estradiol; in the male it stimulates the epithelium of the seminiferous tubules and is partly responsible for spermatogenesis (Mammalian Phenotype Ontology, MP_0005130)

Genes (31):
- LIN28A (lin-28 RNA binding posttranscriptional regulator A)
- PROP1 (PROP paired-like homeobox 1)
- NPEPPS (aminopeptidase puromycin sensitive)
- CDK4 (cyclin dependent kinase 4)
- PROKR2 (prokineticin receptor 2)
- GNRH1 (gonadotropin releasing hormone 1)
- LEPR (leptin receptor)
- GNRHR (gonadotropin releasing hormone receptor)
- LHX3 (LIM homeobox 3)
- INSM1 (INSM transcriptional repressor 1)
- FOXN1 (forkhead box N1)
- SIRT1 (sirtuin 1)
- AMH (anti-Mullerian hormone)
- VIP (vasoactive intestinal peptide)
- SOX3 (SRY-box transcription factor 3)
- KISS1R (KISS1 receptor)
- SOD1 (superoxide dismutase 1)
- CGA (glycoprotein hormones, alpha polypeptide)
- INHA (inhibin subunit alpha)
- NOS1 (nitric oxide synthase 1)
- KISS1 (KiSS-1 metastasis suppressor)
- ACVR2A (activin A receptor type 2A)
- JUND (JunD proto-oncogene, AP-1 transcription factor subunit)
- NTRK2 (neurotrophic receptor tyrosine kinase 2)
- AR (androgen receptor)
- PRL (prolactin)
- LHCGR (luteinizing hormone/choriogonadotropin receptor)
- PITX2 (paired like homeodomain 2)
- STUB1 (STIP1 homology and U-box containing protein 1)
- FSHB (follicle stimulating hormone subunit beta)
- NHLH2 (nescient helix-loop-helix 2)

Link: http://www.informatics.jax.org/searches/Phat.cgi?id=MP:0005130
